Organism: Homo sapiens
Source: Enrichr library Elsevier Pathway Collection
Set type: genes taking part in a curated pathway
Resource: http://www.transgene.ru/disease-pathways/

Genes (21):
ATM, DCLRE1C, FEN1, H2AX, LIG3, LIG4, MRE11, NBN, NHEJ1, PARP1, PARP2, PNKP, POLB, PRKDC, RAD50, TP53BP1, WRN, XRCC1, XRCC4, XRCC5, XRCC6

Gene list: Double Strand DNA non-Homologous Repair
